# gga-miR-12221-5p

Organism: Gallus gallus
Source: miRDB v6.0
Method: targets predicted by MirTarget, scored from 50 to 100; a score above 80 is most likely real

Predicted targets, score 90 to 100 (1):
- UBR3 (ubiquitin protein ligase E3 component n-recognin 3 (putative))

Transcript models since retired from RefSeq, score 80 or more (1):
XM_004937626
